Relations of Homo sapiens CAMTA2 in curated interaction databases, through Pathway Commons

CAMTA2 interacts with ASXL1 (BioGRID) [PMID 32683582]; CALM1 (IntAct/BioGRID) [PMID 25416956, 32296183]; CALM2 (IntAct/BioGRID) [PMID 25416956, 32296183]; CALM3 (IntAct/BioGRID) [PMID 25416956, 32296183]; CALR (IntAct) [PMID 32814053]; CDH1 (IntAct) [PMID 32814053]; CDK5R1 (IntAct) [PMID 32814053]; CFH (BioGRID) [PMID 34943047]; DLST (IntAct) [PMID 32814053]; FTL (BioGRID) [PMID 33961781]; H2AC21 (BioGRID) [PMID 33961781]; HDAC5 (BioGRID/HPRD) [PMID 16678093]; HNRNPH1 (BioGRID) [PMID 26760575]; MAGEA6 (IntAct/BioGRID) [PMID 32296183]; MEMO1 (IntAct/BioGRID) [PMID 32296183]; NEK7 (IntAct) [PMID 32814053]; NKX2-5 (IntAct/BioGRID/HPRD) [PMID 16678093]; PPP2R1A (BioGRID) [PMID 33961781]; PSME3 (IntAct/BioGRID) [PMID 26186194, 28514442, 33961781]; PSME3IP1 (IntAct/BioGRID) [PMID 26186194, 28514442, 33961781]; RIGI (BioGRID) [PMID 32513696]; ZNF483 (IntAct/BioGRID) [PMID 32296183].